peroxisome biogenesis disorder 1B
Homo sapiens, GenCC gene-disease validity submissions

Identifier: MONDO:0011101

Genes (1):
- PEX1 (peroxisomal biogenesis factor 1): moderate (autosomal recessive, Ambry Genetics); strong (autosomal recessive, Labcorp Genetics (formerly Invitae)) PMID:9398847 PMID:16086329
